Organism: Saccharomyces cerevisiae
Source: TFLink, small-scale evidence

Targets (1):
- CCC1 (Ccc1p): tag visualisation by luciferase assay [Yeastract]; PMID 25368382, 24170807

Transcription factor: YAP3 (Yap3p)
